Organism: Danio rerio
Source: Gene Ontology annotations
Aspect: cellular component
Evidence codes: IBA biological aspect of ancestor

Genes annotated directly (1):
- tomm6 (translocase of outer mitochondrial membrane 6 homolog (yeast)): part of, IBA

GO term: TOM complex
A large mitochondrial outer membrane translocase complex that mediates transport of proteins into mitochondrial compartments. TOM transports beta-barrel precursors across the outer membrane and the sorting and assembly machinery (SAM complex) inserts them into the target membrane.
Identifier: GO:0140596
Synonyms: translocase of the outer mitochondrial membrane
Parent terms: is a mitochondrial outer membrane translocase complex
